# positive regulation of protein serine/threonine kinase activity (GO:0071902)

Organism: Rattus norvegicus
Source: miEAA, GO Annotations mature

microRNAs (1):
- rno-miR-26b-5p
